Organism: Homo sapiens
Source: Gene Ontology annotations
Aspect: biological process
Evidence codes: IEA electronic annotation

Genes annotated directly (1):
- KCNQ1 (potassium voltage-gated channel subfamily Q member 1): involved in, IEA

Further genes annotated to more specific terms (20):
- BLOC1S6 (biogenesis of lysosomal organelles complex 1 subunit 6)
- BTBD9 (BTB domain containing 9)
- C3orf70 (chromosome 3 open reading frame 70)
- CIART (circadian associated repressor of transcription)
- CSNK1E (casein kinase 1 epsilon)
- EGR1 (early growth response 1)
- GPR157 (G protein-coupled receptor 157)
- GPR176 (G protein-coupled receptor 176)
- HCRTR2 (hypocretin receptor 2)
- ID2 (inhibitor of DNA binding 2)
- KCND2 (potassium voltage-gated channel subfamily D member 2)
- MC3R (melanocortin 3 receptor)
- MTA1 (metastasis associated 1)
- NCOA2 (nuclear receptor coactivator 2)
- NCOR1 (nuclear receptor corepressor 1)
- NR1D2 (nuclear receptor subfamily 1 group D member 2)
- PLN (phospholamban)
- PTEN (phosphatase and tensin homolog)
- TP53 (tumor protein p53)
- USP2 (ubiquitin specific peptidase 2)

GO term: rhythmic behavior
The specific behavior of an organism that recur with measured regularity.
Identifier: GO:0007622
Synonyms: rhythmic behavioral response to stimulus; rhythmic behaviour; rhythmic behavioural response to stimulus
Parent terms: is a behavior
Child terms with annotated genes: circadian behavior (20)
